Organism: Rattus norvegicus
Source: miEAA, GO Annotations indirect mature

microRNAs (7):
- rno-miR-93-5p
- rno-miR-34a-5p
- rno-miR-143-3p
- rno-miR-138-5p
- rno-miR-140-5p
- rno-miR-200a-3p
- rno-miR-9a-5p

microRNA set: mitogen-activated protein kinase binding (GO:0051019)
